# positive regulation of Ras protein signal transduction (GO:0046579)

Organism: Caenorhabditis elegans
Source: WormEnrichr library GO Biological Process AutoRIF Predicted zscore
Set type: genes predicted for the term from their co-expression with genes already linked to it

Genes (200):
tres-1, F36D4.5, bet-1, miz-1, gpb-1, sel-8, fnip-2, F39C12.1, W06H8.6, maco-1, pqn-15, mig-22, hmr-1, frl-1, csnk-1, zfp-1, rict-1, T28B11.1, ceh-58, flcn-1, F20D6.10, ldb-1, tsct-2, C33D9.6, phac-1,
sup-37, F57A8.1, atg-9, rgs-1, F53A2.9, pxf-1, M01B12.4, K10C3.4, egl-30, B0353.1, dcap-2, cnk-1, frm-7, C17H11.6, tcl-2, lin-36, csk-1, lin-66, magu-2, ttbk-7, ced-1, T14B1.1, ags-3, F52G3.1, ing-3,
unc-84, pptr-1, klp-20, kin-4, M03C11.3, lst-2, pros-1, M02E1.1, par-3, unc-94, rga-8, spk-1, zag-1, ccep-290, dpy-21, grk-1, Y50D7A.8, pqn-80, dmd-7, rom-4, hsf-1, cam-1, max-2, mask-1, cdgs-1,
ark-1, nosr-1, cbp-1, sqv-5, ehs-1, lgg-2, lin-45, pqn-59, nhl-3, F41H10.3, egrh-3, daf-3, pkc-1, unc-26, pqn-20, hlh-30, sel-5, Y43F8C.6, syd-2, ptp-3, sur-2, hmp-1, R04E5.8, C06A5.3, agr-1,
nhr-4, unc-34, bed-2, sma-9, pqn-18, unc-40, wdr-20, dsh-1, egl-27, K09F5.6, set-19, pac-1, daf-16, goa-1, obr-3, mbk-2, coh-1, tag-278, scd-1, tol-1, lst-6, F52H2.1, din-1, baz-2, F57G12.1,
let-526, toca-1, nhr-66, F31A3.5, lin-23, ZK829.9, lron-11, fmil-1, tbc-13, adm-2, pis-1, mel-11, sor-1, epn-1, frm-3, daf-1, sax-7, F53C11.5, C34F6.9, daf-19, rho-1, lat-1, lin-59, wwp-1, rhgf-2,
sup-17, mrck-1, wnk-1, apl-1, ddr-1, sam-10, dot-1.1, alg-1, tex-2, bris-1, rin-1, C52B9.8, npp-7, pqn-87, kin-19, pdzd-8, bam-2, mig-38, unc-71, nhl-2, cdc-14, F26F12.3, spat-3, cey-1, pqn-41,
C16H3.3, smp-1, vab-3, egl-9, let-607, grdn-1, F07C6.4, afd-1, let-19, dgn-1, num-1, pup-2, Y67D8C.9, set-16, C35E7.4, R06A10.4, Y92H12BR.7, T10D4.6, chd-7, apb-1, plx-1, C11E4.6, eat-16, vab-1, dip-2
